Organism: Saccharomyces cerevisiae S288C
Source: Gene Ontology annotations
Aspect: biological process
Evidence codes: NAS non-traceable author statement

Genes annotated directly (4):
- INN1 (Inn1p): involved in, NAS PMID:22623719
- SHO1 (osmosensor SHO1): involved in, NAS PMID:22623719
- HOF1 (formin-binding protein HOF1): involved in, NAS PMID:22623719
- CYK3 (Cyk3p): involved in, NAS PMID:22623719

Complexes and other annotated entities (1):
- HICS complex: involved in, NAS PMID:22623719

Further genes annotated to more specific terms (17):
ZIP1, PFY1, BNI1, IQG1, CDC12, BNR1, SHS1, RVS167, AIM44, MLC1, VPS4, TPM1, MLC2, CHS2, ACT1, TPM2, MYO1

GO term: mitotic cytokinetic process
Any cytokinetic process that is involved in mitotic cell cycle.
Identifier: GO:1902410
Parent terms: is a cytokinetic process; is a mitotic cell cycle process; part of mitotic cytokinesis
Child terms with annotated genes: primary cell septum biogenesis (2); midbody abscission (1); mitotic division septum assembly (5); mitotic actomyosin contractile ring contraction (6); assembly of actomyosin apparatus involved in mitotic cytokinesis (12); secondary cell septum biogenesis (3)
